# Radio-Tartaglia syndrome

Organism: Homo sapiens
Source: GenCC gene-disease validity submissions

Genes (1):
- SPEN (spen family transcriptional repressor): definitive (autosomal dominant, ClinGen) PMID:10704397 PMID:17457934; strong (autosomal dominant, Labcorp Genetics (formerly Invitae)) PMID:24349473 PMID:24954872; strong (autosomal dominant, PanelApp Australia) PMID:33057194 PMID:33596411; definitive (autosomal dominant, G2P) PMID:33057194 PMID:33596411; 1 more

Identifier: MONDO:0859143
